Capillary Leak Syndrome
Homo sapiens, Harmonizome dataset DisGeNET Gene-Disease Associations

Link: https://www.disgenet.org/browser/0/1/0/C0343084
Set type: disease
Association: gene-disease associations curated from genetic association studies
Measurement: genetic association by data aggregation from genome-wide association and other genetic association studies

Genes (18):
- ADM (adrenomedullin)
- ANGPT2 (angiopoietin 2)
- ARHGAP5 (Rho GTPase activating protein 5)
- C4A (complement C4A (Chido/Rodgers blood group))
- CD22 (CD22 molecule)
- CSF3 (colony stimulating factor 3)
- CXCL10 (C-X-C motif chemokine ligand 10)
- EDN1 (endothelin 1)
- ICAM1 (intercellular adhesion molecule 1)
- IL17A (interleukin 17A)
- IL2 (interleukin 2)
- KRT20 (keratin 20)
- LIAT1 (ligand of ATE1)
- LRP4 (LDL receptor related protein 4)
- MUC5AC (mucin 5AC, oligomeric mucus/gel-forming)
- MUC6 (mucin 6, oligomeric mucus/gel-forming (gene/pseudogene))
- RPS6KA3 (ribosomal protein S6 kinase A3)
- VEGFA (vascular endothelial growth factor A)
